Fosl1 (fos-like antigen 1)
Mus musculus, TFLink, small-scale evidence

Targets (7):
- Fos (Fos proto-oncogene, AP-1 transcription factor subunit): inferred by curator [TRRUST]; PMID 10208434, 29087512
- Jun (Jun proto-oncogene, AP-1 transcription factor subunit): chromatin immunoprecipitation assay, inferred by curator [GTRD, TRRUST]; PMID 10208434, 29087512, 27924024
- Mmp2 (matrix metallopeptidase 2): inferred by curator [TRRUST]; PMID 29087512, 20353950
- Nfe2l2 (nuclear factor, erythroid derived 2, like 2): inferred by curator [TRRUST]; PMID 29087512, 22393254
- Prdm1 (PR domain containing 1, with ZNF domain): inferred by curator [TRRUST]; PMID 29087512, 25288397
- Thbs1 (thrombospondin 1): inferred by curator [TRRUST]; PMID 29087512, 16598380
- Thbs2 (thrombospondin 2): inferred by curator [TRRUST]; PMID 29087512, 16598380
